GO0032880 regulation of protein localization
Homo sapiens, miEAA, miRWalk GO mature

microRNAs (96):
hsa-miR-194-5p, hsa-miR-19a-3p, hsa-miR-15b-5p, hsa-miR-25-3p, hsa-miR-153-3p, hsa-miR-30c-2-3p, hsa-miR-1-3p, hsa-miR-197-3p, hsa-miR-29a-3p, hsa-miR-451a, hsa-miR-744-5p, hsa-miR-214-3p, hsa-miR-421, hsa-miR-1226-3p, hsa-miR-143-3p, hsa-miR-449a, hsa-miR-125a-5p, hsa-miR-148a-3p, hsa-miR-324-5p, hsa-miR-1180-3p, hsa-miR-193b-3p, hsa-miR-128-3p, hsa-miR-877-5p, hsa-miR-34b-5p, hsa-miR-125b-5p,
hsa-miR-296-5p, hsa-miR-34c-5p, hsa-miR-138-5p, hsa-miR-324-3p, hsa-miR-34b-3p, hsa-miR-181a-5p, hsa-miR-181b-5p, hsa-miR-27a-3p, hsa-miR-18a-5p, hsa-miR-204-5p, hsa-miR-590-3p, hsa-miR-34a-5p, hsa-miR-186-5p, hsa-miR-23b-3p, hsa-miR-223-3p, hsa-miR-181d-5p, hsa-miR-7-5p, hsa-miR-136-5p, hsa-miR-215-5p, hsa-let-7d, hsa-miR-484, hsa-miR-107, hsa-miR-195-5p, hsa-miR-21-5p, hsa-let-7e-5p,
hsa-miR-20a-5p, hsa-miR-423-5p, hsa-miR-27b-5p, hsa-miR-29c-3p, hsa-miR-145-5p, hsa-miR-375-3p, hsa-let-7d-5p, hsa-miR-196b-5p, hsa-miR-365a-3p, hsa-miR-16-5p, hsa-miR-183-5p, hsa-miR-877-3p, hsa-miR-92a-3p, hsa-miR-615-3p, hsa-miR-17-5p, hsa-miR-15a-5p, hsa-let-7e, hsa-miR-10a-5p, hsa-miR-335-5p, hsa-miR-96-5p, hsa-miR-196a-5p, hsa-miR-155-5p, hsa-miR-181c-5p, hsa-miR-200b-3p, hsa-miR-429,
hsa-miR-18b-5p, hsa-miR-26b-5p, hsa-miR-630, hsa-miR-182-5p, hsa-miR-101-3p, hsa-miR-124-3p, hsa-miR-142-3p, hsa-let-7a-5p, hsa-miR-33a-5p, hsa-miR-24-2-5p, hsa-miR-151a-5p, hsa-miR-29b-3p, hsa-miR-192-5p, hsa-miR-200c-3p, hsa-miR-132-3p, hsa-miR-296-3p, hsa-miR-103a-3p, hsa-miR-9-5p, hsa-miR-140-3p, hsa-miR-30a-5p, hsa-miR-98-5p
